# GOMF_NUCLEOCYTOPLASMIC_CARRIER_ACTIVITY

Organism: Mus musculus
Source: MSigDB 2026.2.Mm, GO molecular function

nucleocytoplasmic carrier activity

Members (33):
Calr, Cse1l, Eif4enif1, Hikeshi, Ipo11, Ipo13, Ipo4, Ipo5, Ipo7, Ipo8, Ipo9, Kpna1, Kpna2, Kpna3, Kpna4, Kpna6, Kpna7, Kpnb1, Nup214, Nup42, Nutf2, Ranbp17, Ranbp6, Snupn, Tmco6,
Tnpo1, Tnpo2, Tnpo3, Xpo1, Xpo4, Xpo5, Xpo6, Xpo7

Exact source: GO:0140142
